Organism: Homo sapiens
Source: Harmonizome dataset HMDB Metabolites of Enzymes
Set type: metabolite
Association: protein-metabolite associations by manual literature curation
Measurement: association by literature curation

Genes (34):
LPL APOA4 CETP PNPLA4 SLC27A1 PNLIPRP2 CD36 PNPLA3 LIPF APOC3 LIPC MGLL PNLIP APOE MOGAT1 CES1 CPT1B CEL APOA5 APOB CPT1A DGAT2 PLB1 LIPG P4HB
MOGAT2 MOGAT3 APOA1 DGAT1 CPT2 LIPA PNLIPRP1 MTTP LIPE

Gene set: TG(18:3(6Z,9Z,12Z)/18:1(9Z)/20:5(5Z,8Z,11Z,14Z,17Z))
Link: http://www.hmdb.ca/metabolites/HMDB52995
